Organism: Homo sapiens
Source: miEAA, GO Annotations indirect mature

microRNAs (102):
- hsa-miR-143-3p
- hsa-miR-6875-3p
- hsa-miR-8085
- hsa-miR-6876-5p
- hsa-miR-3130-3p
- hsa-miR-4659a-3p
- hsa-miR-107
- hsa-miR-3928-3p
- hsa-miR-6760-5p
- hsa-miR-4307
- hsa-miR-124-3p
- hsa-miR-4770
- hsa-miR-7106-5p
- hsa-miR-1207-5p
- hsa-miR-4434
- hsa-miR-142-3p
- hsa-miR-6721-5p
- hsa-miR-125a-3p
- hsa-miR-4525
- hsa-miR-4707-3p
- hsa-miR-583
- hsa-miR-139-3p
- hsa-miR-483-5p
- hsa-miR-365a-3p
- hsa-miR-6795-5p
- hsa-miR-4692
- hsa-miR-203a-3p
- hsa-miR-4436b-3p
- hsa-miR-6878-5p
- hsa-miR-3202
- hsa-miR-451a
- hsa-miR-9-5p
- hsa-miR-1-3p
- hsa-let-7a-5p
- hsa-miR-4793-3p
- hsa-miR-4258
- hsa-miR-6763-3p
- hsa-miR-6735-5p
- hsa-miR-155-5p
- hsa-miR-98-5p
- hsa-miR-4707-5p
- hsa-miR-4516
- hsa-miR-6879-5p
- hsa-miR-5010-5p
- hsa-miR-146a-5p
- hsa-miR-4328
- hsa-miR-26a-5p
- hsa-miR-4798-5p
- hsa-miR-455-3p
- hsa-miR-6778-3p
- hsa-miR-185-5p
- hsa-miR-6826-3p
- hsa-miR-7152-5p
- hsa-let-7c-5p
- hsa-miR-6795-3p
- hsa-miR-4655-5p
- hsa-miR-3179
- hsa-miR-6770-5p
- hsa-miR-146b-5p
- hsa-miR-3154
- hsa-miR-6516-5p
- hsa-miR-5703
- hsa-miR-215-5p
- hsa-miR-4514
- hsa-miR-6808-5p
- hsa-miR-6893-5p
- hsa-miR-6887-5p
- hsa-miR-7109-5p
- hsa-miR-4659b-3p
- hsa-miR-4476
- hsa-miR-223-3p
- hsa-miR-4742-5p
- hsa-miR-6088
- hsa-miR-765
- hsa-miR-6754-5p
- hsa-miR-149-5p
- hsa-miR-1266-3p
- hsa-miR-3915
- hsa-miR-4784
- hsa-miR-2355-5p
- hsa-miR-940
- hsa-miR-4632-5p
- hsa-miR-335-5p
- hsa-miR-3074-5p
- hsa-miR-6841-3p
- hsa-miR-6887-3p
- hsa-miR-6743-3p
- hsa-miR-5587-3p
- hsa-miR-3150b-3p
- hsa-miR-6731-5p
- hsa-miR-106a-5p
- hsa-miR-4644
- hsa-miR-136-5p
- hsa-miR-7843-5p
- hsa-miR-614
- hsa-miR-6825-5p
- hsa-miR-192-5p
- hsa-miR-4270
- hsa-miR-4306
- hsa-miR-4441
- hsa-let-7f-5p
- hsa-miR-4763-3p

microRNA set: regulation of glucagon secretion (GO:0070092)
